Organism: Homo sapiens
Source: miEAA, miRPathDB GO Molecular function mature

microRNAs (2):
hsa-miR-3173-3p, hsa-miR-6891-5p

microRNA set: bubble DNA binding
